Compound: PD226858
Species: Homo sapiens
Database: Probes & Drugs

Targets (5):
- CYP2C19 (cytochrome P450 family 2 subfamily C member 19): biochemical pActivity 4.55
- CYP3A4 (cytochrome P450 family 3 subfamily A member 4): biochemical pActivity 5.35
- KMT2A (lysine methyltransferase 2A): biochemical pActivity 4.4
- MEN1 (menin 1): biochemical pActivity 4.4
- TSHR (thyroid stimulating hormone receptor): biochemical pActivity 4.9
